Organism: Homo sapiens
Source: DisGeNET, curated associations
Class: Disease or Syndrome

Associated genes (11):
- ADH1B (alcohol dehydrogenase 1B (class I), beta polypeptide): score 0.30; CTD; 1 papers
- ALOX5AP (arachidonate 5-lipoxygenase activating protein): score 0.30; CTD; 0 papers
- F2 (coagulation factor II, thrombin): score 0.30; CTD; 0 papers
- F5 (coagulation factor V): score 0.30; CTD; 0 papers
- HBA1 (hemoglobin subunit alpha 1): score 0.30; CTD; 1 papers
- NOS3 (nitric oxide synthase 3): score 0.30; CTD; 0 papers
- NPY (neuropeptide Y): score 0.30; CTD; 1 papers
- PLAT (plasminogen activator, tissue type): score 0.30; CTD; 6 papers
- PLAU (plasminogen activator, urokinase): score 0.30; CTD; 3 papers
- PRKCH (protein kinase C eta): score 0.30; CTD; 0 papers
- VDR (vitamin D receptor): score 0.30; CTD; 1 papers

Disease: Cerebral Infarction, Right Hemisphere
UMLS: C0751011
